Organism: Homo sapiens
Source: Harmonizome dataset GO Molecular Function Annotations 2025
Set type: molecular function
Association: gene-molecular function associations from curated gene annotations
Measurement: association by literature curation

Genes (7):
TBP, ARNT2, BMAL1, TAF6, MIA3, TAF4, NCOA2

Set: aryl hydrocarbon receptor binding
Interacting selectively and non-covalently with an aryl hydrocarbon receptor. (Gene Ontology, GO_0017162)
Link: http://amigo.geneontology.org/amigo/term/GO:0017162
